# MBLAC2

Organism: Homo sapiens
Source: miEAA, NPInter mature

microRNAs (5):
- hsa-miR-1243
- hsa-miR-145-3p
- hsa-miR-26a-1-3p
- hsa-miR-26a-2-3p
- hsa-miR-513b-5p
